Organism: Homo sapiens
Source: Harmonizome dataset HMDB Metabolites of Enzymes
Set type: metabolite
Association: protein-metabolite associations by manual literature curation
Measurement: association by literature curation

Genes (34):
- APOC3 (apolipoprotein C3)
- LPL (lipoprotein lipase)
- PNPLA3 (patatin like domain 3, 1-acylglycerol-3-phosphate O-acyltransferase)
- MOGAT2 (monoacylglycerol O-acyltransferase 2)
- APOE (apolipoprotein E)
- LIPE (lipase E, hormone sensitive type)
- LIPC (lipase C, hepatic type)
- PNLIPRP1 (pancreatic lipase related protein 1)
- LIPF (lipase F, gastric type)
- CD36 (CD36 molecule (CD36 blood group))
- CEL (carboxyl ester lipase)
- PNLIPRP2 (pancreatic lipase related protein 2 (gene/pseudogene))
- CPT1B (carnitine palmitoyltransferase 1B)
- APOB (apolipoprotein B)
- APOA1 (apolipoprotein A1)
- CETP (cholesteryl ester transfer protein)
- LIPA (lipase A, lysosomal acid type)
- APOA4 (apolipoprotein A4)
- MTTP (microsomal triglyceride transfer protein)
- MOGAT1 (monoacylglycerol O-acyltransferase 1)
- P4HB (prolyl 4-hydroxylase subunit beta)
- PNPLA4 (patatin like domain 4, phospholipase and triacylglycerol lipase)
- MGLL (monoglyceride lipase)
- CPT1A (carnitine palmitoyltransferase 1A)
- SLC27A1 (solute carrier family 27 member 1)
- MOGAT3 (monoacylglycerol O-acyltransferase 3)
- APOA5 (apolipoprotein A5)
- DGAT1 (diacylglycerol O-acyltransferase 1)
- CPT2 (carnitine palmitoyltransferase 2)
- DGAT2 (diacylglycerol O-acyltransferase 2)
- CES1 (carboxylesterase 1)
- PLB1 (phospholipase B1)
- PNLIP (pancreatic lipase)
- LIPG (lipase G, endothelial type)

Set: TG(20:2n6/22:5(7Z,10Z,13Z,16Z,19Z)/22:2(13Z,16Z))
Link: http://www.hmdb.ca/metabolites/HMDB53618
